Clomiphene
Homo sapiens, Harmonizome dataset CTD Gene-Chemical Interactions

A tertiary amine that has formula C26H28ClNO. (Chemical Entities of Biological Interest Ontology, CHEBI_3752)

Link: http://ctdbase.org/detail.go?type=chem&acc=D002996
Set type: chemical
Association: gene-chemical associations by manual literature curation
Measurement: association by literature curation

Genes (14):
NR1I2 ITGB3 PGR DKK1 LHB AR SHBG ESR1 FSHB ESR2 PRKCE PRL GNRH1 F5
